Disease: Machado-Joseph disease
Species: Xenopus tropicalis
Database: Alliance of Genome Resources disease annotations
Description: An autosomal dominant cerebellar ataxia that is characterized by slow degeneration of the hindbrain and has material basis in expansion of CAG triplet repeats (glutamine) in the ATXN3 gene.
Identifier: DOID:1440
Synonyms: autosomal dominant striatonigral degeneration; Azorean ataxia; Azorean disease; Azorean Neurologic Disease; Joseph Azorean Disease; Joseph Disease
Parent terms: is a autosomal dominant cerebellar ataxia
Evidence codes: IEA electronic annotation

Associated genes (7):
- atxn3 (ataxin 3): marker via orthology, IEA based on ATXN3 (Hsa) | implicated via orthology, IEA based on ATXN3 (Hsa), Atxn3 (Mmu), atx-3 (Cel); IEA based on ATXN3 (Hsa)
- becn1 (beclin 1, autophagy related): marker via orthology, IEA based on BECN1 (Hsa)
- gfpt1 (glutamine--fructose-6-phosphate transaminase 1): implicated via orthology, IEA based on gfat-1 (Cel)
- gfpt2 (glutamine-fructose-6-phosphate transaminase 2): implicated via orthology, IEA based on gfat-1 (Cel)
- LOC100494223 (protein S100-B): marker via orthology, IEA based on S100B (Hsa)
- slc18a2 (solute carrier family 18 member A2): marker via orthology, IEA based on Slc18a2 (Rno)
- th (tyrosine hydroxylase): marker via orthology, IEA based on Th (Rno)
